Organism: Homo sapiens
Source: Enrichr library BioPlanet 2019
Set type: genes taking part in a curated pathway
Resource: https://tripod.nih.gov/bioplanet/

Genes (9):
- CASP8 (caspase 8)
- FADD (Fas associated via death domain)
- FAS (Fas cell surface death receptor)
- FASLG (Fas ligand)
- RIPK1 (receptor interacting serine/threonine kinase 1)
- TNFRSF10B (TNF receptor superfamily member 10b)
- TNFSF10 (TNF superfamily member 10)
- TRADD (TNFRSF1A associated via death domain)
- TRAF2 (TNF receptor associated factor 2)

Gene set: Activation of pro-caspase 8
